Organism: Xenopus tropicalis
Source: Gene Ontology annotations
Aspect: biological process
Evidence codes: IEA electronic annotation

Genes annotated directly (3):
- or51an1 (olfactory receptor family 51 subfamily AN member 1): acts upstream of or within, IEA
- or51ao1 (olfactory receptor family 51 subfamily AO member 1): acts upstream of or within, IEA
- or51ao2 (olfactory receptor family 51 subfamily AO member 2): acts upstream of or within, IEA

Further genes annotated to more specific terms (61):
anxa1 sstr2 sstr4 pck2 LOC100496873 rela LOC100498032 ube3a trip4 LOC116409470 pgr cd80 esr2 sstr1 pck1 anxa1.2 nr3c2 tnip3 tesc LOC108645141 ripply3 tnip1 brinp3 LOC100489320 sstr5
nrip1 LOC108644815 acod1la brinp2 zfp36l2 abhd2 ptger4 esr1 LOC101733212 anxa1.3 rwdd1 LOC105946938 traf6 acod1 il1b cd86 acod1lb pabpn1 brinp1 pdcd1lg2 ar shpk hhla2 src insig2
ptger2 ffar3 tbx1 insig1 ffar2 tnip2 nr3c1 nr1h4 gper1 stra8 LOC101731191

GO term: cellular response to lipid
Any process that results in a change in state or activity of a cell (in terms of movement, secretion, enzyme production, gene expression, etc.) as a result of a lipid stimulus.
Identifier: GO:0071396
Parent terms: is a response to lipid; is a cellular response to chemical stimulus
Child terms with annotated genes: cellular response to sterol (2); cellular response to lipopolysaccharide (21); cellular response to retinoic acid (7); cellular response to prostaglandin stimulus (2); cellular response to steroid hormone stimulus (22); cellular response to estradiol stimulus (5); cellular response to fatty acid (4); cellular response to bile acid (1)
